Organism: Homo sapiens
Source: miEAA, GO Annotations indirect mature

microRNAs (8):
- hsa-miR-335-5p
- hsa-miR-3941
- hsa-miR-4275
- hsa-miR-466
- hsa-miR-4672
- hsa-miR-4687-5p
- hsa-miR-6768-5p
- hsa-miR-6856-3p

microRNA set: acetylcholine transmembrane transporter activity (GO:0005277)
